Organism: Dictyostelium discoideum
Source: Gene Ontology annotations
Aspect: biological process
Evidence codes: IMP mutant phenotype

Genes annotated directly (2):
- rab2A (Rab GTPase): involved in, IMP PMID:27240981
- dstC (signal transducer and activator of transcription family protein): acts upstream of or within, IMP PMID:12771188

GO term: regulation of response to osmotic stress
Any process that modulates the rate or extent of the response to osmotic stress.
Identifier: GO:0047484
Parent terms: is a regulation of response to stress
Regulates: regulates response to osmotic stress
